# LEBER CONGENITAL AMAUROSIS 9 (disorder)

Organism: Homo sapiens
Source: DisGeNET, all sources
Class: Disease or Syndrome

Score 0.3 or more (3):
- NMNAT1 (nicotinamide nucleotide adenylyltransferase 1)
- RPE65 (retinoid isomerohydrolase RPE65)
- LRAT (lecithin retinol acyltransferase)

Score below 0.1, mostly text-mined (3):
- CLTA (clathrin light chain A)
- GUCY2D (guanylate cyclase 2D, retinal)
- PTPRC (protein tyrosine phosphatase receptor type C)

UMLS: C1837873
